Spastic paraplegia-severe developmental delay-epilepsy syndrome
Homo sapiens, Orphanet rare diseases and associated genes

Spastic paraplegia-severe developmental delay-epilepsy syndrome is a rare, genetic, complex spastic paraplegia disorder characterized by an infantile-onset of psychomotor developmental delay with severe intellectual disability and poor speech acquisition, associated with seizures (mostly myoclonic), muscular hypotonia which may be noted at birth, and slowly progressive spasticity in the lower limbs leading to severe gait disturbances. Ocular abnormalities and incontinence are commonly associated. Other symptoms may include verbal dyspraxia, hypogenitalism, macrocephaly and sensorineural hearing loss, as well as dystonic movements and ataxia with upper limb involvement.

Identifier: ORPHA:464282
Parent terms: is a Multiple congenital anomalies/dysmorphic syndrome-intellectual disability; is a Autosomal recessive complex spastic paraplegia; is a Monogenic disease with epilepsy; is a Genetic multiple congenital anomalies/dysmorphic syndrome-intellectual disability

Associated genes (1):
- HACE1 (HECT domain and ankyrin repeat containing E3 ubiquitin protein ligase 1): disease-causing germline mutation(s) (loss of function), PMID:26424145 PMID:26437029
